tlr7
Homo sapiens, Harmonizome dataset GeneRIF Biological Term Annotations

toll-like receptor 7. The protein encoded by this gene is a member of the Toll-like receptor (TLR) family which plays a fundamental role in pathogen recognition and activation of innate immunity. TLRs are highly conserved from Drosophila to humans and share structural and functional similarities. They recognize pathogen-associated molecular patterns (PAMPs) that are expressed on infectious agents, and mediate the production of cytokines necessary for the development of effective immunity. The various TLRs exhibit different patterns of expression. This gene is predominantly expressed in lung, placenta, and spleen, and lies in close proximity to another family member, TLR8, on chromosome X. [provided by RefSeq, Jul 2008] (NCBI Entrez Gene Database, 51284)

Set type: biological term
Association: gene-biological term associations from literature-supported statements describing functions of genes
Measurement: association by literature curation

Genes (42):
BTK, CD14, CD300A, CD300C, CXCL8, DDIT3, FCER1A, IFIH1, IFN1@, IFNA1, IFNAR1, IL10, IL23A, IRAK4, IRF5, IRF7, ITPR1, LTF, MARCHF5, MIR3148, MIR758, MIRLET7B, NFKB1, NOS2, RIGI,
SIGIRR, TANK, TLR1, TLR2, TLR3, TLR4, TLR5, TLR6, TLR7, TLR8, TLR9, TNF, TNFSF10, TNFSF13B, TRIM21, TSHR, UNC93B1
